Organism: Caenorhabditis elegans
Source: WormEnrichr library GO Biological Process AutoRIF Predicted zscore
Set type: genes predicted for the term from their co-expression with genes already linked to it

Genes (200):
gap-1, kin-29, nhr-3, wdfy-3, hif-1, pef-1, egl-4, F32B5.7, camt-1, K03A11.5, jun-1, unc-13, gpcp-1, mef-2, unc-105, lin-18, feh-1, nhr-45, unc-36, slo-1, hir-1, unc-2, cebp-1, dnbp-1, nhr-14,
ZC247.2, Y54G2A.11, bar-1, toe-4, Y43E12A.2, nep-11, inpp-1, coel-1, unc-16, gcy-22, egl-44, srr-4, saeg-1, aakg-1, K02A6.3, Y34B4A.4, rskn-2, dlk-1, nrx-1, unc-82, pxl-1, C34F6.10, kin-1, pry-1, F32B5.6,
klf-1, pde-6, unc-14, pck-1, egl-19, dkf-2, unc-53, ncx-2, frm-7, bam-2, lin-14, ptp-1, trk-1, tom-1, lim-9, tax-6, nep-2, W05B5.1, rpy-1, nhr-182, rbc-1, lat-2, che-12, abts-3, glt-4,
unc-43, lec-3, daf-5, cest-26, ist-1, F28C1.3, lfe-2, gei-1, unc-103, jph-1, C45G7.13, madf-9, egl-10, ckr-2, prk-2, aakg-4, soc-2, vhp-1, Y70G10A.3, ZC190.4, pitp-1, F20D6.11, nhr-120, fmil-1, tbc-14,
ptl-1, acs-17, ZK131.11, igeg-1, cpna-1, nlg-1, dep-1, gfrl-1, Y71G10AR.4, mrp-1, Y55B1BL.1, mnk-1, hlh-30, lin-59, bug-1, klp-4, mbl-1, mlk-1, eat-17, unc-73, T12A7.2, shn-1, par-1, unc-49, M60.4,
ifbp-1, itx-1, Y43F8C.3, R05G6.10, crim-1, shl-1, kin-2, ceh-18, tps-1, nkb-1, atgp-1, gpx-2, B0546.3, tank-1, mca-3, deb-1, sma-9, cdh-1, ptp-3, lin-2, islo-1, nhr-88, syx-2, nhr-144, C30F12.5,
ncs-2, nhr-5, tub-2, F47G3.1, pat-12, nhx-4, xbx-5, tpa-1, F46G10.2, F22B7.1, aat-5, unk-1, mgl-2, C14A4.12, pde-1, acy-3, F21D12.3, B0198.3, plc-1, ZK470.2, K05F1.6, exc-7, ccch-1, nhr-1, lev-10,
ncr-1, snf-3, dgk-5, set-18, egl-8, eat-6, pde-4, mpz-1, mdl-1, olrn-1, zfh-2, kcc-2, lpr-2, gpa-17, dapk-1, exc-5, prk-1, unc-9, ace-2, C44H9.5, hda-4, cka-2, T13H5.1, T01E8.1, wdr-62

Gene list: hexose metabolic process (GO:0019318)
